PMC6021240-oncotarget-09-27605-s009.xlsx-Sheet1-PREB PREB
Homo sapiens, Enrichr library Rummagene transcription factors

Study: PMC6021240
Set type: gene sets mined from supplementary tables of open-access papers
Resource: https://rummagene.com/

Genes (45):
PLCB4, CCNE1, CDKN2AIP, YWHAH, PTTG3P, MGMT, MAP2K7, BOLA2, TNFRSF10A, INPP4B, TNNI3, NCBP1, FMOD, PLCB2, YWHAZ, TNFRSF10B, PRPF40A, UNC5B, NUMA1, GPX3, PTTG1, BOLA2B, ACACA, TNFRSF10C, COX11,
EZH1, CLCN6, SELE, ECT2, IER3, VCAM1, ENTPD5, PTTG2, METAP1, PTGS2, NMI, RHOG, GSK3B, TNFRSF10D, PRLR, CXCL11, SYMPK, COL2A1, ABCE1, MAP2K2
